Organism: Homo sapiens
Source: Gene Ontology annotations
Aspect: biological process
Evidence codes: IEA electronic annotation; IGI genetic interaction; ISS sequence or structural similarity

Genes annotated directly (3):
- ABL1 (ABL proto-oncogene 1, non-receptor tyrosine kinase): involved in, ISS (occurs in hippocampal neuron; causally upstream of regulation of long-term synaptic potentiation; occurs in dendritic spine); IEA
- EPHA4 (EPH receptor A4): involved in, ISS (occurs in hippocampal neuron; causally upstream of regulation of long-term synaptic potentiation; occurs in dendritic spine); IEA
- CLN3 (CLN3 lysosomal/endosomal transmembrane protein, battenin): involved in, ISS; IEA

Complexes and other annotated entities (1):
- Amyloid-beta protein 42 oligomeric complex: involved in, IGI with UniProtKB:D3ZZK3 (occurs in hippocampal neuron; causally upstream of regulation of long-term synaptic potentiation; occurs in dendritic spine) PMID:24658113; IGI with UniProtKB:E9PT20 (occurs in hippocampal neuron; causally upstream of regulation of long-term synaptic potentiation; occurs in dendritic spine) PMID:24658113; IGI with UniProtKB:P00520, UniProtKB:Q03137 (occurs in hippocampal neuron; causally upstream of regulation of long-term synaptic potentiation; occurs in dendritic spine) PMID:24658113

Further genes annotated to more specific terms (16):
PRMT8, BAIAP2, AMOT, ZDHHC17, STRN4, RAPGEF2, ITSN1, RHOB, CAMKV, KIF5B, CYFIP1, PDXP, EGLN1, AGAP1, RHOA, CTTNBP2

GO term: regulation of modification of synaptic structure
Any process that modulates the frequency, rate or extent of modification of synaptic structure.
Identifier: GO:1905244
Synonyms: regulation of synapse remodelling
Parent terms: is a regulation of synapse organization
Regulates: regulates modification of synaptic structure
Child terms with annotated genes: regulation of modification of synapse structure, modulating synaptic transmission (2); regulation of modification of postsynaptic structure (14)
